Gene list: protein localization to nucleus (GO:0034504)
Species: Drosophila melanogaster
Database: FlyEnrichr library GO Biological Process GeneRIF
Set type: genes linked to the term through PubMed papers that mention both

Genes (20):
- AGO3 (Argonaute 3)
- ari-1 (ariadne 1)
- armi (armitage)
- asf1 (anti-silencing factor 1)
- aub (aubergine)
- Cbp80 (cap binding protein 80)
- Cul3 (Cullin 3)
- dlp (dally-like)
- gcl (germ cell-less)
- HDAC4 (Histone deacetylase 4)
- His3.3A (Histone H3.3A)
- mei-S332 (meiotic from via Salaria 332)
- park (parkin)
- piwi (P-element induced wimpy testis)
- polo (polo)
- Sik3 (Salt-inducible kinase 3)
- tor (torso)
- wdb (widerborst)
- wrd (well-rounded)
- zuc (zucchini)
